Relations of Homo sapiens SZRD1 in curated interaction databases, through Pathway Commons

SZRD1 interacts with CCAR1 (IntAct/BioGRID) [PMID 30021884]; EHD4 (BioGRID) [PMID 22863883]; ELAVL1 (BioGRID) [PMID 19322201]; ENO1 (BioGRID) [PMID 22658674]; HNRNPH1 (BioGRID) [PMID 26760575]; MOV10 (BioGRID) [PMID 22658674]; MTMR2 (BioGRID) [PMID 22863883]; MYC (BioGRID) [PMID 35013218]; NT5C2 (BioGRID) [PMID 22863883]; NXF1 (BioGRID) [PMID 22658674]; P3H1 (BioGRID) [PMID 22863883]; SRP14 (BioGRID) [PMID 22863883]; SRP9 (BioGRID) [PMID 22863883]; STRAP (IntAct/BioGRID) [PMID 26496610, 28514442, 29395067, 32296183, 33961781]; TOM1L2 (IntAct/BioGRID) [PMID 28514442, 33961781]; TRIM25 (BioGRID) [PMID 29117863]; TRIM67 (BioGRID) [PMID 36215168]; UPF1 (BioGRID) [PMID 33961781]; ZPR1 (BioGRID) [PMID 22863883]; ZRANB1 (BioGRID) [PMID 35944360].